congenital stationary night blindness autosomal dominant 3
Caenorhabditis elegans, Alliance of Genome Resources disease annotations

A congenital stationary night blindness characterized by autosomal dominant inheritance that has material basis in heterozygous mutation in the GNAT1 gene on chromosome 3p21.

Identifier: DOID:0110715
Synonyms: CSNBAD3; Nougaret type congenital stationary night blindness
Parent terms: is a congenital stationary night blindness; is a autosomal dominant disease
Evidence codes: IEA electronic annotation

Associated genes (2):
- gpa-16 (Guanine nucleotide-binding protein alpha-16 subunit): implicated via orthology, IEA based on GNAT1 (Hsa)
- gpa-4 (Guanine nucleotide-binding protein alpha-4 subunit): implicated via orthology, IEA based on GNAT1 (Hsa)
